# IKK complex recruitment mediated by RIP1

Organism: Homo sapiens
Source: Harmonizome dataset Reactome Pathways 2024
Set type: pathway
Association: protein-pathway associations from curated pathways
Measurement: association by literature curation

Genes (23):
BIRC2, BIRC3, CD14, CHUK, IKBKB, IKBKG, LY96, RIPK1, RIPK3, RPS27A, SARM1, TICAM1, TICAM2, TLR4, TRAF6, UBA52, UBB, UBC, UBE2D1, UBE2D2, UBE2D3, UBE2N, UBE2V1

Link: https://reactome.org/PathwayBrowser/#/R-HSA-937041
